Gene set: CD53
Organism: Homo sapiens
Source: Harmonizome dataset MSigDB Cancer Gene Co-expression Modules
Set type: co-expressed gene
Association: gene-gene associations by co-expression of genes across collections of microarray samples
Measurement: gene expression by microarray or RNA-seq
CD53 molecule. The protein encoded by this gene is a member of the transmembrane 4 superfamily, also known as the tetraspanin family. Most of these members are cell-surface proteins that are characterized by the presence of four hydrophobic domains. The proteins mediate signal transduction events that play a role in the regulation of cell development, activation, growth and motility. This encoded protein is a cell surface glycoprotein that is known to complex with integrins. It contributes to the transduction of CD2-generated signals in T cells and natural killer cells and has been suggested to play a role in growth regulation. Familial deficiency of this gene has been linked to an immunodeficiency associated with recurrent infectious diseases caused by bacteria, fungi and viruses. Alternative splicing results in multiple transcript variants encoding the same protein. [provided by RefSeq, Jul 2008] (NCBI Entrez Gene Database, 963)
Link: http://www.broadinstitute.org/gsea/msigdb/cards/GNF2_CD53

Genes (58):
- ELF4 (E74 like ETS transcription factor 4)
- WAS (WASP actin nucleation promoting factor)
- CYTIP (cytohesin 1 interacting protein)
- FXYD5 (FXYD domain containing ion transport regulator 5)
- CD48 (CD48 molecule)
- FMNL1 (formin like 1)
- B2M (beta-2-microglobulin)
- TRIM22 (tripartite motif containing 22)
- LSP1 (lymphocyte specific protein 1)
- SASH3 (SAM and SH3 domain containing 3)
- WIPF1 (WAS/WASL interacting protein family member 1)
- HLA-F (major histocompatibility complex, class I, F)
- ARHGDIB (Rho GDP dissociation inhibitor beta)
- HCLS1 (hematopoietic cell-specific Lyn substrate 1)
- PIK3CD (phosphatidylinositol-4,5-bisphosphate 3-kinase catalytic subunit delta)
- VAV1 (vav guanine nucleotide exchange factor 1)
- PSMB8 (proteasome 20S subunit beta 8)
- IFI16 (interferon gamma inducible protein 16)
- HLA-C (major histocompatibility complex, class I, C)
- RAC2 (Rac family small GTPase 2)
- INPP5D (inositol polyphosphate-5-phosphatase D)
- PHF11 (PHD finger protein 11)
- CRLF3 (cytokine receptor like factor 3)
- TUT7 (terminal uridylyl transferase 7)
- PSMB10 (proteasome 20S subunit beta 10)
- SELL (selectin L)
- TAP1 (transporter 1, ATP binding cassette subfamily B member)
- PAK2 (p21 (RAC1) activated kinase 2)
- PSMB9 (proteasome 20S subunit beta 9)
- MFNG (MFNG O-fucosylpeptide 3-beta-N-acetylglucosaminyltransferase)
- LCP1 (lymphocyte cytosolic protein 1)
- CYBC1 (cytochrome b-245 chaperone 1)
- HLA-B (major histocompatibility complex, class I, B)
- HLA-E (major histocompatibility complex, class I, E)
- CORO1A (coronin 1A)
- SP110 (SP110 nuclear body protein)
- MYD88 (MYD88 innate immune signal transduction adaptor)
- PTPRC (protein tyrosine phosphatase receptor type C)
- CORO7 (coronin 7)
- RPS6KA1 (ribosomal protein S6 kinase A1)
- PSME1 (proteasome activator subunit 1)
- LAPTM5 (lysosomal protein transmembrane 5)
- GRK6 (G protein-coupled receptor kinase 6)
- HLA-A (major histocompatibility complex, class I, A)
- PTPN6 (protein tyrosine phosphatase non-receptor type 6)
- HLA-G (major histocompatibility complex, class I, G)
- GPSM3 (G protein signaling modulator 3)
- STAT6 (signal transducer and activator of transcription 6)
- OSTF1 (osteoclast stimulating factor 1)
- CSK (C-terminal Src kinase)
- LRCH4 (leucine rich repeats and calponin homology domain containing 4)
- CD53 (CD53 molecule)
- ACTR2 (actin related protein 2)
- TAPBP (TAP binding protein)
- LIMD2 (LIM domain containing 2)
- DOCK2 (dedicator of cytokinesis 2)
- ACTR3 (actin related protein 3)
- GIT2 (GIT ArfGAP 2)
